microRNA set: Cyb561d1
Species: Mus musculus
Database: miEAA, NPInter mature

microRNAs (1):
- mmu-miR-196a-2-3p
